Organism: Mus musculus
Source: MSigDB 2026.2.Mm, GO molecular function

Members (153):
Gng7, Rab30, Cdc42, Mras, Rab37, Nras, Ran, Rhof, Irgm1, Rab19, Rab4b, Rhou, Rab3d, Rab1b, Rab11b, Rhog, Rhoq, Rab27a, Rap1b, Rab8b, Rasl10b, Cracr2a, Rnd2, Gng2, Rerg,
Rab40b, Ralb, 1700009N14Rik, Gng5c, Rab33a, Rab13, Kras, Rab21, Rhoc, Rab6a, Rab39, Rab17, Sar1b, Rab25, Rasl11a, Rasl11b, Gnai3, Rab28, Rap1a, Rras2, Gbp5, Rasl12, Rhoh, Gna14, Gng5,
Rab14, Rabl6, Rab29, Arl3, Rac3, Rab6b, Rab1a, Rab32, Gngt2, Arf1, Gng4, Rab34, Gnao1, Rab24, Rhobtb2, Rab3a, Arf6, Gnal, Rab33b, Gnaq, Rasl10a, Gna12, Rit2, Rab38, Gna15,
Rab9b, Gbp2, Rasef, Rab10, Rab2a, Gnas, Eras, Arl8b, Rergl, Sar1a, Rap2c, 4930544G11Rik, Gng11, Irgm2, Rac1, Rab2b, Rab40c, Rap2a, Hras, Rhob, Rab31, Gnaz, Rabl3, Gnat3, Rhoa,
Rnd1, Gng10, Gnat2, Rab43, Rab5a, Rab44, Gbp2b, Rab5b, Gngt1, Gng8, Igtp, Rab18, Rab3c, Gnat1, Rap2b, Rab35, Adrb3, Rab23, Arl2, Gng3, Rab11a, Rab3b, Rala, Rab9, Rab26,
Rras, Rac2, Rab7b, Gng12, Rab36, Rhoj, Gna11, Rab4a, Gna13, Rab39b, Rab7, Rab8a, Gnai1, Rab5c, Rab27b, Rnd3, Rabl2, Rab20, Gnai2, Rab22a, Rhobtb1, Rasl2-9, Rhod, Rhov, Rab42,
Rab15, Rab12, Rit1

Gene list: GOMF_G_PROTEIN_ACTIVITY
G protein activity
Exact source: GO:0003925
